RP11-484D2.5
Homo sapiens, miEAA, NPInter mature

microRNAs (4):
- hsa-miR-429
- hsa-miR-382-5p
- hsa-miR-200b-5p
- hsa-miR-200c-3p
